Organism: Mus musculus
Source: Alliance of Genome Resources disease annotations
Evidence codes: IEA electronic annotation; TAS traceable author statement

Associated genes (36):
- Ager (advanced glycosylation end product-specific receptor): marker via orthology, IEA based on AGER (Hsa)
- Apoa4 (apolipoprotein A-IV): marker via orthology, IEA based on APOA4 (Hsa)
- Bad (BCL2-associated agonist of cell death): marker via orthology, IEA based on Bad (Rno)
- Bmi1 (Bmi1 proto-oncogene, polycomb ring finger): marker via orthology, IEA based on BMI1 (Hsa)
- Ca1 (carbonic anhydrase 1): implicated via orthology, IEA based on CA1 (Hsa)
- Ca2 (carbonic anhydrase 2): implicated via orthology, IEA based on CA2 (Hsa)
- Cbs (cystathionine beta-synthase): marker via orthology, IEA based on Cbs (Rno)
- Cftr (CF transmembrane conductance regulator): implicated via orthology, IEA based on CFTR (Hsa)
- Col1a1 (collagen, type I, alpha 1): implicated via orthology, IEA based on Col1a1 (Rno)
- Ctrc (chymotrypsin C): implicated via orthology, IEA based on CTRC (Hsa)
- Cygb (cytoglobin): marker via orthology, IEA based on Cygb (Rno)
- Dll1 (delta like canonical Notch ligand 1): marker via orthology, IEA based on DLL1 (Hsa)
- Gli1 (GLI-Kruppel family member GLI1): marker via orthology, IEA based on Gli1 (Rno)
- Ifng (interferon gamma): marker via orthology, IEA based on Ifng (Rno)
- Il1b (interleukin 1 beta): implicated via orthology, IEA based on IL1B (Hsa)
- Jag1 (jagged 1): marker via orthology, IEA based on JAG1 (Hsa)
- Ngf (nerve growth factor): marker via orthology, IEA based on Ngf (Rno)
- Ngfr (nerve growth factor receptor (TNFR superfamily, member 16)): marker via orthology, IEA based on NGFR (Hsa)
- Nqo1 (NAD(P)H dehydrogenase, quinone 1): marker via orthology, IEA based on Nqo1 (Rno)
- Prss1 (serine protease 1 (trypsin 1)): implicated via orthology, IEA based on PRSS1 (Hsa), PRSS2 (Hsa)
- Prss1l (serine protease 1 (trypsin 1) like): implicated via orthology, IEA based on PRSS1 (Hsa), PRSS2 (Hsa)
- Prss2 (serine protease 2): implicated via orthology, IEA based on PRSS1 (Hsa), PRSS2 (Hsa)
- Prss3 (serine protease 3): implicated via orthology, IEA based on PRSS1 (Hsa), PRSS2 (Hsa)
- Prss3b (serine protease 3B): implicated, TAS (Prss3b<tm1.1Satom>) PMID:30487519
- Prss3l (serine protease 3 like): implicated via orthology, IEA based on PRSS1 (Hsa), PRSS2 (Hsa)
- Ptch1 (patched 1): marker via orthology, IEA based on Ptch1 (Rno)
- Reg1 (regenerating islet-derived 1): marker via orthology, IEA based on REG1A (Hsa), Reg1a (Rno)
- Reg2 (regenerating islet-derived 2): marker via orthology, IEA based on REG1A (Hsa)
- Reg3b (regenerating islet-derived 3 beta): implicated via orthology, IEA based on Reg3b (Rno)
- Rnf2 (ring finger protein 2): marker via orthology, IEA based on RNF2 (Hsa)
- Smo (smoothened, frizzled class receptor): marker via orthology, IEA based on Smo (Rno)
- Spink1 (serine peptidase inhibitor, Kazal type 1): implicated via orthology, IEA based on SPINK1 (Hsa), Spink1 (Rno) | marker via orthology, IEA based on Spink1 (Rno)
- Tgfb1 (transforming growth factor, beta 1): marker via orthology, IEA based on Tgfb1 (Rno)
- Try10 (trypsin 10): implicated via orthology, IEA based on PRSS1 (Hsa), PRSS2 (Hsa)
- Try4 (trypsin 4): implicated via orthology, IEA based on PRSS1 (Hsa), PRSS2 (Hsa)
- Try5 (trypsin 5): implicated via orthology, IEA based on PRSS1 (Hsa), PRSS2 (Hsa)

Further genes annotated to more specific terms (1):
H2-Ab1

Disease: chronic pancreatitis
A pancreatitis that is characterized by long-term inflamation of the pancreas.
Identifier: DOID:0051065
Parent terms: is a pancreatitis
Child terms with annotated genes: autoimmune pancreatitis (2)
